PMC7614775-EMS178742-supplement-Proteomics Table 1.pdf-229-NEK9 NEK9
Homo sapiens, Enrichr library Rummagene kinases

Study: PMC7614775
Set type: gene sets mined from supplementary tables of open-access papers
Resource: https://rummagene.com/

Genes (51):
ACADVL, ADSL, AKAP11, AKAP9, ALMS1, AMBRA1, AP4M1, ARHGAP45, ATP6V1H, BANF1, BLOC1S4, BOLA1, CRKL, CWF19L2, DCK, EEF2, ELP1, GALE, GTF3C1, HARS1, HK3, HUWE1, KDM6A, LRRC14, MCRS1,
MED26, MEFV, MTM1, NSD3, OSBPL5, PTPN23, RAD50, RALGAPA2, RAVER1, RRAGA, SMARCA4, SMARCD2, SNRNP200, SOS2, SRBD1, SYNE1, SYNE2, TCEAL3, TCEAL5, TTC38, TTF1, WDR41, ZBTB21, ZNF638, ZNF696,
ZZZ3
